Transcription factor: ZNF560 (zinc finger protein 560)
Species: Homo sapiens
Database: ChEA3, Enrichr query co-occurrence library
Content: the 300 genes that most often appear with the factor in gene lists submitted for enrichment analysis

Co-occurring genes (299):
ZNF208, LHFPL3, ZNF257, PXDN, CLDN10, PMEL, ZFP42, LIN28B, NLRP2, ACTA1, FGFR1, CXCL10, OTX2, CYP21A2, SALL4, ZNF676, DLK1, ZNF492, KLF4, VSIG2, CYP1A1, CRABP1, FGF12, NPTX2, FGF13,
PDE1C, PCDH8, ZNF578, KDR, FLNC, DLEC1, NCOA3, PEG3, KIF5C, CHD6, SORBS1, PTPRZ1, CPAMD8, FBN2, POLR2D, COLEC11, SLC6A2, PCDHB16, NRK, LGALS12, AURKB, MYL9, SLC16A10, QPCT, KANK4,
NRXN1, LIN28A, CXXC1, TTYH1, UNC5D, COL1A1, EGR1, CHST8, ZIC2, BEND4, CNTNAP2, PPARG, HOOK2, RET, LUM, CELSR1, NTS, ATP8A2, COL2A1, GAL, DDX25, PRDM14, CUX2, DDX11, FBLN5,
DPPA2, NGEF, TRPM2, RYR2, C3, KIT, LRCH4, ZIC3, HSPA2, PTP4A3, GATA3, ELAVL2, FLT1, MYBL2, UCHL1, BHLHE40, DMKN, NEFH, KCNMA1, ADAMTS20, PAEP, BMP7, MRTFA, RBM46, TNC,
FZD9, FBLN2, MRAP2, PPP1R14C, NTN1, BMP4, KCNH2, KIF1A, CPA4, H19, FAT1, ADGRG2, MYCN, EDNRB, LGALSL, CA8, CACNA1B, PTGS2, FXYD6, RSAD2, IRX4, PCSK1, CYP1B1, CYP26A1, IFI44L,
MEIOB, GDF15, AOX1, CECR2, FOXJ1, OGN, BIK, CHODL, GLDC, ZNF114, MME, PITX2, PCDH7, TSHZ3, HEY2, C1QTNF1, LTBP3, PCDHB5, INA, LRIG1, LCK, MOCOS, ZNF90, RASL11B, RYR1,
EPHA4, RPRM, ALPL, CADPS2, FOSB, VAT1L, ARID5B, ZNF876P, COL9A3, OLFM1, GREB1, MDGA2, TFCP2L1, LRP1B, PDGFRA, TAC1, GABRB3, TNNT1, SHISA2, CNMD, KCNN2, DDX43, EPB41L3, DNMT3B, TET1,
OSER1, FANCA, NLRP7, TEK, SFRP1, RHBDL3, NLGN1, LPAR1, HOOK1, GALNTL6, ANPEP, POPDC1, NEFM, PRPH, GPRC5A, CCN2, HMCN1, CHAC1, ZFP37, MELTF, TEX15, PLPP2, NRCAM, SMOC1, FOS,
SLC7A8, CLIC6, LAMA1, CLDN6, PTPRN2, SERPINB8, PDK4, MYOM2, MEG8, SOAT2, PTPRS, COL5A1, LRP4, COL11A1, CSMD1, CBLN1, SALL1, IGFBP3, NRN1, IL7R, ADAMTS19, DSC3, F3, ECEL1, PAPPA,
CHEK2, TMEM132D, CACNA1C, TIMP4, TJP3, WIF1, PHF21B, NELL2, NRTN, IGFBP4, FREM2, ZYG11A, CACNA1A, ALOX5, SYN2, ASIC2, IGF2, CNN1, SLC16A9, COL6A2, ADAMTS16, HAPLN1, SCUBE1, GCNT1, VENTX,
ZNF528, ZNF536, GPNMB, GPR176, FOXD3, TCERG1L, PPP1R14A, FBLN1, ZNF99, PLXNA4, CXCR4, GBX2, LOXL2, DDIT4L, SORCS2, LRRTM4, ANO1, ZIK1, LPL, FILIP1, PLP1, LHX1, ACTN2, ZNF728, CDKN1A,
COL3A1, LAMC3, LPAR3, AJAP1, PROM1, RASAL1, CTTNBP2, DGKI, ACTG2, CPEB1, BMPER, GPM6B, SPOCK1, IFIT3, ANKRD1, CXCL8, ZNF486, CDH19, LRAT, SOX2, CHD7, DAB1, PDPN, JUN
